GO term: aldehyde-lyase activity
Species: Homo sapiens
Database: Gene Ontology annotations
Description: Catalysis of the cleavage of a C-C bond in a molecule containing a hydroxyl group and a carbonyl group to form two smaller molecules, each being an aldehyde or a ketone.
Identifier: GO:0016832
Parent terms: is a carbon-carbon lyase activity
Child terms with annotated genes: deoxyribose-phosphate aldolase activity (1); fructose-bisphosphate aldolase activity (3); threonine aldolase activity (2); sphinganine-1-phosphate aldolase activity (1); phenylserine aldolase activity (1); fructose-1-phosphate aldolase activity (1); fructose 6-phosphate aldolase activity (1); 2-hydroxyacyl-CoA lyase activity (1); hydroxytrimethyllysine aldolase activity (2)
Aspect: molecular function
Evidence codes: EXP inferred from experiment

Genes annotated directly (1):
- SHMT1 (serine hydroxymethyltransferase 1): enables, EXP PMID:11802770; EXP PMID:3110140; EXP PMID:6795186

Further genes annotated to more specific terms (8):
- ALDOA (aldolase, fructose-bisphosphate A)
- ALDOB (aldolase, fructose-bisphosphate B)
- ALDOC (aldolase, fructose-bisphosphate C)
- DCPH1 (damage control phosphatase 1)
- DERA (deoxyribose-phosphate aldolase)
- HACL1 (2-hydroxyacyl-CoA lyase 1)
- SGPL1 (sphingosine-1-phosphate lyase 1)
- SHMT2 (serine hydroxymethyltransferase 2)
